Relations of Homo sapiens FMO2 in MSigDB transcription factor motif sets, through Pathway Commons

FMO2 has its expression controlled by CEBPA; CEBPB; MAZ; SMAD4.